Gene list: PMC9705299-41467 2022 34854 MOESM4 ESM.xlsx-Fig 4b-MI MITF
Species: Homo sapiens
Database: Enrichr library Rummagene transcription factors
Study: PMC9705299
Set type: gene sets mined from supplementary tables of open-access papers
Resource: https://rummagene.com/

Genes (16):
ESRRA, NR2C2, STAT4, DLX3, NR4A1, HNF4A, CTCF, PPARA, STAT1, NR2F6, HNF1A, LHX1, TF, CTCFL, NR2F2, HNF1B
